methionine transport
Mus musculus, Gene Ontology annotations

The directed movement of methionine, 2-amino-4-(methylthio)butanoic acid, into, out of or within a cell, or between cells, by means of some agent such as a transporter or pore.

Identifier: GO:0015821
Parent terms: is a sulfur amino acid transport; is a amino acid transport
Aspect: biological process
Evidence codes: IEA electronic annotation; ISO sequence orthology; ISS sequence or structural similarity

Genes annotated directly (3):
- Slc3a2 (solute carrier family 3 (activators of dibasic and neutral amino acid transport), member 2): involved in, IEA; ISO
- Slc43a2 (solute carrier family 43, member 2): involved in, ISS; IEA; ISO
- Slc7a5 (solute carrier family 7 (cationic amino acid transporter, y+ system), member 5): involved in, IEA; ISO
